myosin II filament disassembly
Dictyostelium discoideum, Gene Ontology annotations

The disassembly of a bipolar filament composed of myosin II molecules.

Identifier: GO:0031037
Parent terms: is a myosin filament disassembly; is a myosin II filament organization
Aspect: biological process
Evidence codes: IBA biological aspect of ancestor; IDA direct assay; IMP mutant phenotype; TAS traceable author statement

Genes annotated directly (7):
- mhkC (Alpha kinase family protein): acts upstream of or within, IMP PMID:12475956; IMP PMID:15987738 | involved in, IBA
- mhkA (Alpha kinase family protein): involved in, IMP PMID:15987738; IDA PMID:3027076; IMP PMID:8567716; IBA
- gcA (guanylyl cyclase): acts upstream of or within, TAS PMID:14710184
- ak1 (Alpha kinase family protein): involved in, IBA
- mhkD (Alpha kinase family protein): acts upstream of or within, IMP PMID:15987738 | involved in, IBA
- sgcA (guanylyl cyclase): acts upstream of or within, TAS PMID:14710184
- mhkB (Alpha kinase family protein): acts upstream of or within, IMP PMID:15987738 | involved in, IBA
